# r10 portion of the hypoglossal motor nucleus

Organism: Mus musculus
Source: Enrichr library Allen Brain Atlas
Set type: genes expressed above or below the brain average in a brain structure
Resource: http://www.brain-map.org/

Up-regulated or higher (301):
A4galt, Abca7, Abcb11, Abcc2, Abt1, Acadl, Acadm, Acads, Acly, Acot8, Adam19, Adamts20, Adamtsl2, Adgrf1, Agtr2, Aifm2, Akna, Mak, Ankrd35, Ankrd55, Ano10, Anxa2, Anxa4, Anxa5, Atg5,
Atic, Atp1b4, Bahcc1, Baz2b, Bcam, Bean1, Bloc1s1, Bmper, Brdt, Btbd1, C16ORF13, C17ORF62, C17ORF89, C1ORF53, C2cd2, C5ar1, C9ORF117, C9orf72, C9ORF89, Calcb, Cast, Cbfb, Ccdc13, Ccl19, Cd109,
Cda, Cdkn2b, Cenpp, Cep120, Cep290, Cep350, Chic2, Chodl, Clcn5, Clybl, Cnga4, Cnmd, Cnr2, Col5a3, Cop1, Cops3, Cpt1a, Cradd, Crat, Csnk1d, Csnk1g3, Cst11, Cxcl3, Cyb5r1, CYP2C9,
Dffa, Dhx29, Dnai3, Dnaja1, Dnajb7, Dnajc25, Dtd1, Ebf2, Echs1, Edil3, Elf4, Elmo3, Endog, Eno4, Eny2, Espl1, Esyt1, Ethe1, Faim, Fech, Fgf13, Fgf20, Fggy, Fktn, Frs3,
Fut4, Gabra6, Gal, Gatad1, Gfra3, Gga2, Gja8, Gjc3, Gmppb, Golph3l, Gpr171, Gpr62, Gpx1, Gspt2, Gyg1, H1f8, Hadha, Hars2, Haus1, Hlx, Hoxb4, Hs1bp3, Hspb1, Idh1, Ido1,
Ier3ip1, Ift46, Ift54, Il20ra, Impdh1, Insl6, Irf1, Isl1, Isoc1, Itga3, Itgb1, Itpr3, Kcnj14, Kctd10, KIAA1377, Klhl15, Klhl24, Krt32, Layn, Lcmt2, Lfng, Lgals1, Lgals8, Lmf1, LOC101928991,
LOC101929469, Lrrc10b, Lrrc14, Lrsam1, Lyz1, M6pr, Mcam, Med8, Metap1, Mgat4a, Mmp27, Morc3, Mpz, Mrpl54, Msh6, Msn, Mtbp, Mtf2, Myb, Myom2, NAT6, Ncoa4, Nfatc2ip, Nfyb, Nhs,
Ninj1, Nol3, Npc1l1, Nucb1, Oat, Odad2, Odad4, Onecut2, Ostc, Oxa1l, P2rx6, Pag1, Paqr4, Pcbd1, Pcyt1a, Pde7a, Pdgfd, Pdk4, Peli3, Pip4p2, Pirt, Pknox1, Pla2g6, Plce1, Pnpla6,
Ppil1, Ppip5k2, Ppp1r3f, Prdx6, Pros1, Prune2, Ptafr, Ptf1a, Pgf, Ptpn18, Ptprt, Rbm3, Rere, Rhag, Rnf20, Rpap1, Runx1, Ryk, S100a10, Sack1e, Scn10a, Sec24a, Sec61g, Sema3d, SERPINA3,
Sfmbt2, Sfn, Sgo2a, Sgpp1, Skp2, Slc10a4, Slc18a3, Slc22a13, Slc26a1, Slc38a12, Slc45a3, Slc5a1, Slc5a7, Slc68a1, SLCO6A1, Snrpd2, Snx22, Snx32, Snx6, Sprr1a, Stat3, Stk32a, Stk38l, Stk4, Susd2,
Sync, Synj2bp, TAS2R4, Tbl1x, Tm6sf1, Tmco1, Tmem43, Tmem62, Tmem87b, Top2a, Trappc1, Trim16, Trim24, Tsc22d4, Tspan17, TTC30A, Ttll6, Tubb1, Txndc8, Tyr, Ubfd1, Ubqlnl, Ubr4, Ubxn10, Ubxn7,
Ufd1, Unc13c, Unc93a, Uros, Usp5, Utp15, Uts2, Vapb, Vdr, Vit, Vpreb3, Vps18, Vsx2, Wdhd1, Wdr74, Wnt7a, Wnt8b, Xcl1, Ywhaz, Zbtb8os, Zfc3h1, Zfp474, ZNF408, ZNF438, ZNF648,
Znrd2

Down-regulated or lower (300):
Aadat Abra Acad8 Acss1 Actl7a Adamts3 Adra2c Aebp2 Agxt Agxt2 AIM1 Ankdd1b Apip Apoa2 Apoc4 Apof Apoh Arhgap45 Asb12 Atf7ip Atf7ip2 Azgp1 B3gnt3 B9d1 B9d2
Bbs9 Bhlha15 Brpf3 C10ORF82 C11ORF24 C11ORF68 C11ORF88 C12ORF71 C14ORF105 C16ORF70 C17ORF58 C17ORF67 C17ORF97 C19ORF45 C19ORF70 C1ORF194 C1ORF54 C1qtnf2 C1rl C8g C9ORF135 Ca13 Calhm2 Capn13 Cars1
Castor1 Cbx7 Ccdc110 CCDC169-SOHLH2 Ccdc17 Ccdc68 Ccl1 Cd3d Cd40 Cd63 Cd69 Cd7 Cdc6 Cenpm CES3 Chad Chaf1a Chd1l Chl1 Clcc1 Cldn19 Cldn8 Clip1 Cltrn Cmklr2
Cog2 Cox7a1 Cps1 Cpt1b Cpxm2 Crip3 Cspg4 Cwc15 Cwc27 Cxcl17 Cxxc1 Cpn1 Dcakd Dclk1 Ddb2 Dennd1c Dhrs7b Dhx32 Dph3 Dpt Ebp Eif3m Eif4e Eif4ebp2 Emcn
Emp3 Enpp3 Eri2 Etv1 F3 Fam167b Fam32a Fbxo43 Fcamr Fcrla Fgg Fkbp11 Fkbp14 Fmo2 Foxj3 Ftsj1 Gal3st1 Gatd1 Gga1 Gin1 Gpc2 Grk4 Grxcr1 Gulp1 Hey2
Hgfac HLA-A Hltf Hormad2 Hoxb1 Hsd17b1 Hsf5 Hycc2 Icam2 Ikbip Il23r Il36b Il9r Inpp5d Ip6k3 Isl2 Kbtbd4 Kcnk4 Kcnk5 KIAA1804 Kif16b Klhdc9 Klhl30 Klrg1 Kras
Krt82 Large2 Las1l Lmbr1 Lnx2 LOC100129520 Lpxn Lrrc1 Lrrc39 Lsm1 Ltb4r1 Lyg2 Lyplal1 Lyrm2 Mad2l1bp Matn4 Mboat2 Mccc2 Mdfi Me2 Med13l Med7 Med9 Mettl25b Mindy2
Mmadhc Mmp12 Mpg Mpl Mprip Mpv17l2 Mrpl30 Mrps16 Mybpc2 Myo15a Myo5c Nags Ndufaf3 Nhlh2 Ninl Noc4l Nono Npl Nrk Nxt1 Obscn Olfml3 Olr1 Or10p1 Or1n2
Or2c1 Osm Otos Ovgp1 Padi6 Papss2 Pdc Pdcd1 Pdlim4 Plag1 Plcl2 Plekhf1 Polr1g Polr2d Procr Prss41 Ptges2 Pwwp2b Rad51ap1 Rapgef3 Rbm12 Rbm28 Rbp3 Rfc4 Rilpl2
Rin1 Rnase1 Rnft1 Rpain Rpe Rsl24d1 Sds Scamp4 Scly Scn3a Sdhc Septin12 SERPINA1 Serpina6 Serpina7 Sf3b3 Sfxn2 Sh3bp2 Sh3d19 Sirt7 Slc17a3 Slc25a41 Slc39a8 Slc66a2 Smpd2
Smyd1 Snrnp70 Sowahd Spaca1 Srsf11 St6galnac1 Stk26 Sult1b1 Sult1c2 Sult2b1 Tbc1d16 Tdrd1 Tdrd5 Tert Tfeb Tifa Tktl2 Tmc3 Tmem116 Tmem119 Tmem150a Tmem164 Tmem167b Tmem71 Tnfrsf13c
Trim50 Trim55 Trim6 Trim60 Trit1 Tsnaxip1 Ttn Tuft1 Ube2t Vmo1 Vopp1 Wdr37 Xcr1 Xrcc4 Zc3h10 Zfand6 Zfp28 Zfp287 Zfp46 Zfp473 Zfp692 Zkscan17 ZNF275 ZNF416 Zswim1
